long nose
Homo sapiens, Harmonizome dataset HPO Gene-Disease Associations

Distance from nasion to subnasale more than two standard deviations above the mean, or alternatively, an apparently increased length from the nasal root to the nasal base. (Human Phenotype Ontology, HP_0003189)

Link: http://compbio.charite.de/hpoweb/showterm?id=HP:0003189
Set type: phenotype
Association: gene-phenotype associations by mapping disease genes to disease phenotypes
Measurement: association by data aggregation

Genes (12):
SATB2, TWIST1, OPHN1, MED12, AP4E1, THOC6, NBN, NOG, SLC9A6, GJA1, FGFR2, JAG1
